Smooth muscle cell, Pancreas
Homo sapiens, CellMarker 2.0

Cell Ontology: CL:0000192
Papers: Single-cell transcriptome analysis of tumor and stromal compartments of pancreatic ductal adenocarcinoma primary tumors and metastatic lesions. Genome medicine 2020 (PMID 32988401)
Tissue: Pancreas
Condition: normal

Marker genes (3):
- CSRP2 (cysteine and glycine rich protein 2): experiment (PMID 32988401)
- NOTCH3 (notch receptor 3): experiment (PMID 32988401)
- RGS5 (regulator of G protein signaling 5): experiment (PMID 32988401)
